Term: abdominal aortic aneurysm
Species: Homo sapiens
Database: DISEASES (Jensen lab), experiments channel; confidence from 1 to 5
Description: An aortic aneurysm that is located in the abdominal aorta.
Identifier: DOID:7693
Synonyms: AAA
Parent terms: is a aortic aneurysm

Genes annotated directly: confidence 1, TIGA (48):
ABHD16B, ANKRD44, BSND, CDKN1A, CELSR2, CH25H, CHRNA3, CHRNA5, CHRNB4, COXFA4L2, CPNE5, CRISPLD2, DNAJC5, DUT, ELAPOR1, ERG, FBN1, HYKK, IBSP, IFIT2, IFIT3, LIPA, LRP1, MEPE, MYBPHL,
MYO1A, NAB2, NEMP1, NXPH4, PCSK9, PSMA4, PSRC1, RAB44, SARS1, SF3B1, SHMT2, SMYD2, SORT1, SRSF3, STAT6, TMEM61, TPD52L2, TRIB1, UCKL1, USP10, USP24, ZBTB46, ZDHHC7

Genes annotated directly: confidence 2, TIGA (49):
RELB, TOMM40, CDKN2A, LPA, SPATA25, UBE2Q1, TTLL11, ZPR1, ACOT8, SNX21, ADAMTS15, APOC1, APOC2, BUD13, APOA4, MMP9, ZSWIM1, ZBTB44, DMRTA1, SLC12A5, CDKN2B, ZSWIM3, DAB2IP, APOA1, TDRD10,
HS1BP3, SIK3, GDF7, PLTP, IL6R, CLPTM1, ADAMTS8, NECTIN2, SMARCA4, KANK2, CTSA, LDLR, APOA5, PLG, SPC24, APOE, APOC4, BCAM, PCIF1, SHE, LDAH, APOC3, ZNF335, NEURL2
